Organism: Arabidopsis thaliana
Source: Gene Ontology annotations
Aspect: biological process
Evidence codes: IBA biological aspect of ancestor; IEA electronic annotation; IMP mutant phenotype

Genes annotated directly (4):
- ML2 (MEI2-like 2): involved in, IMP PMID:16473967; IBA; IEA
- ML3 (miscRNA): involved in, IMP PMID:16473967; IEA
- ML4 (MEI2-like 4): involved in, IMP PMID:16473967
- ML5 (MEI2-like protein 5): involved in, IMP PMID:16473967; IBA; IEA

Further genes annotated to more specific terms (1):
- AT1G12790 (DNA ligase-like protein)

GO term: positive regulation of meiotic nuclear division
Any process that activates or increases the frequency, rate or extent of meiosis.
Identifier: GO:0045836
Synonyms: positive regulation of meiosis; up regulation of meiosis; up-regulation of meiosis; upregulation of meiosis
Parent terms: is a regulation of meiotic nuclear division; is a positive regulation of meiotic cell cycle; is a positive regulation of nuclear division; is a positive regulation of cell cycle process
Regulates: positively regulates meiotic nuclear division
Child terms with annotated genes: positive regulation of reciprocal meiotic recombination (1)
